elongating embryo Ce
Caenorhabditis briggsae, WormBase development annotations

350-620min after first cleavage at 20 Centigrade. Cell number remains at ~560 cells, with some new cells generated and some cells go through programmed cell death. The stage that embryo starts elongation till elongation is over.

Identifier: WBls:0000015
Synonyms: mid embryo
Parent terms: is a occurrent; is a C. elegans life stage occurring during elongating embryo; part of embryo Ce
Child terms with annotated genes: 3-fold embryo Ce (1)

Genes expressed at this stage (2):
- Cbr-ges-1 (Protein CBR-GES-1): WBPaper00004994
- Cbr-hda-1 (Protein CBR-HDA-1): WBPaper00043890

Further genes annotated to more specific terms (1):
- CBG05942 (Protein CBG05942)
